GO term: fructose import across plasma membrane
Species: Bos taurus
Database: Gene Ontology annotations
Description: The directed movement of fructose substance from outside of a cell, across the plasma membrane and into the cytosol.
Identifier: GO:1990539
Synonyms: fructose uptake
Parent terms: is a fructose transmembrane transport; is a hexose import across plasma membrane
Aspect: biological process
Evidence codes: IEA electronic annotation; ISS sequence or structural similarity

Genes annotated directly (1):
- SLC2A5 (solute carrier family 2 (facilitated glucose/fructose transporter), member 5): involved in, ISS; IEA
